# uropod

Organism: Macaca mulatta
Source: Gene Ontology annotations
Aspect: cellular component
Evidence codes: IEA electronic annotation

A membrane projection with related cytoskeletal components at the trailing edge of a cell in the process of migrating or being activated, found on the opposite side of the cell from the leading edge or immunological synapse, respectively.

Genes annotated directly: located in, IEA (12):
- LOC716527
- SELPLG (selectin P ligand)
- MYH9 (myosin heavy chain 9)
- FLOT1 (flotillin 1)
- BST1 (bone marrow stromal cell antigen 1)
- DNM3 (dynamin 3)
- FLOT2 (flotillin 2)
- PIP5K1B (phosphatidylinositol-4-phosphate 5-kinase type 1 beta)
- ICAM2 (intercellular adhesion molecule 2)
- MSN (moesin)
- DNM2 (dynamin 2)
- PSTPIP1 (proline-serine-threonine phosphatase interacting protein 1)

Further genes annotated to more specific terms (2):
- ICAM5 (intercellular adhesion molecule 5)
- SCIMP (SLP adaptor and CSK interacting membrane protein)

Identifier: GO:0001931
Synonyms: uropodium
Parent terms: is a plasma membrane bounded cell projection; part of cell trailing edge
Child terms with annotated genes: uropod membrane (2)
